# GOMF_DYNACTIN_BINDING

Organism: Mus musculus
Source: MSigDB 2026.2.Mm, GO molecular function

dynactin binding

Members (12):
Bbs4, Bicd1, Bicd2, Bicdl1, Gsk3b, Hook3, Htt, Rufy3, Rufy4, Snx5, Snx6, Sptbn5

Exact source: GO:0034452
